# protein K27-linked deubiquitination

Organism: Macaca mulatta
Source: Gene Ontology annotations
Aspect: biological process
Evidence codes: IEA electronic annotation

A protein deubiquitination process in which a K27-linked ubiquitin chain, i.e. a polymer of ubiquitin formed by linkages between lysine residues at position 27 of the ubiquitin monomers, is removed from a protein.

Genes annotated directly (3):
- OTUD6A (OTU deubiquitinase 6A): involved in, IEA
- USP15 (ubiquitin specific peptidase 15): involved in, IEA
- YOD1 (YOD1 deubiquitinase): involved in, IEA

Identifier: GO:1990167
Parent terms: is a protein deubiquitination
